Organism: Mus musculus
Source: MSigDB 2026.2.Mm, GO biological process

Members (21):
Arl13a Gga1 Grk2 Bbip1 Rabep1 Ift27 Lztfl1 Exoc4 Tub Efcab7 Arl3 Ift80 Arrb1 Bloc1s6 Arl13b Exoc7 Ift20 Wdr19 Dtnbp1 Trip11 Rab29

Set: GOBP_PROTEIN_LOCALIZATION_TO_CILIARY_MEMBRANE
protein localization to ciliary membrane
Exact source: GO:1903441
